# chromosome (GO:0005694)

Organism: Caenorhabditis elegans
Source: WormEnrichr library GO Cellular Component 2018
Set type: genes annotated to a Gene Ontology cellular component

Genes (74):
msh-5, spe-44, hpl-2, him-5, mcm-2, wrn-1, klp-7, dpy-27, fcd-2, prde-1, him-6, sep-1, daf-3, hcp-6, dpy-26, bub-1, tim-1, scc-3, him-14, him-3, swsn-2.2, orc-2, knl-1, lin-5, rec-8,
lab-1, dyrb-1, air-2, scc-2, plk-1, cdk-12, K02F3.12, msh-2, dsb-1, icp-1, cpar-1, mrg-1, rcq-5, smc-4, lin-54, trr-1, fzy-1, mcm-3, dsb-2, capg-1, mbk-2, bir-1, baf-1, gsp-2, spt-5,
spo-11, mes-4, hcp-4, hcp-3, pch-2, bet-1, mix-1, sdc-2, klp-19, mel-26, htz-1, cdk-9, ify-1, htp-3, gcna-1, thoc-5, sdc-1, csc-1, cdc-37, wee-1.3, ztf-8, zfp-1, somi-1, pam-1
